Relations of Homo sapiens MAP3K5 in curated interaction databases, through Pathway Commons

MAP3K5 interacts with ACTB (HPRD) [PMID 16049941]; AIFM1 (BioGRID) [PMID 29227477]; AKT1 (IntAct/BioGRID/HPRD) [PMID 11154276]; ALK (IntAct/BioGRID) [PMID 14968112]; APBB1 (HPRD) [PMID 16049941]; APOBEC3G (BioGRID) [PMID 25901786]; APP (IntAct/BioGRID/HPRD) [PMID 16049941, 17719230, 25241761]; ARRB1 (IntAct/BioGRID) [PMID 19306926, 19782076, 32445435]; ARRB2 (IntAct/BioGRID/HPRD) [PMID 11090355, 11356842, 19306926, 19782076]; ATAD3A (IntAct/BioGRID) [PMID 25852190]; AURKA (BioGRID) [PMID 28205554]; BRD3 (BioGRID) [PMID 30554943]; BTRC (BioGRID) [PMID 30031111]; CCND2 (BioGRID) [PMID 28205554]; CDC25A (BioGRID/HPRD) [PMID 11416155]; CDC25C (BioGRID) [PMID 25633196]; CDK4 (BioGRID) [PMID 28205554]; CDK6 (BioGRID) [PMID 28205554]; CDKN1A (BioGRID/HPRD) [PMID 12820963, 17325029]; CDKN2A (BioGRID) [PMID 28205554]; CFLAR (BioGRID) [PMID 29227477]; CIB1 (IntAct/DIP/BioGRID) [PMID 19805025, 29644863]; CIT (BioGRID) [PMID 31586073]; CREBBP (IntAct/BioGRID) [PMID 20936779]; CRYAA (IntAct) [PMID 32814053].
MAP3K5 interacts with CRYAB (HPRD) [PMID 16049941]; CUL3 (BioGRID) [PMID 35563538]; CUL4A (BioGRID) [PMID 30945288]; DAB2IP (IntAct/BioGRID/HPRD) [PMID 12813029, 15310755, 17389591, 19903888, 24985705]; DAXX (IntAct/BioGRID/HPRD) [PMID 9743501, 11003656, 11495919, 15258908, 15983381, 19789334 and 2 more]; DMD (IntAct/BioGRID) [PMID 20936779]; DNM1 (HPRD) [PMID 16049941]; DNM2 (IntAct) [PMID 32814053]; DUSP19 (BioGRID/HPRD) [PMID 11959862]; DYNC1H1 (IntAct) [PMID 32814053]; DYRK1A (BioGRID) [PMID 22110360]; EEF1AKMT3 (BioGRID) [PMID 33961781]; EGLN3 (IntAct/BioGRID) [PMID 26972000]; EIF2AK2 (BioGRID/HPRD) [PMID 12473108]; EIF2S2 (IntAct) [PMID 32814053]; EIF2S3 (IntAct) [PMID 32814053]; EP300 (IntAct/BioGRID) [PMID 20936779]; ERN1 (IntAct/BioGRID/HPRD) [PMID 12050113, 25241761, 25797626]; FAS (IntAct/BioGRID) [PMID 11495919, 25241761]; FBF1 (IntAct/BioGRID) [PMID 30021884]; FBXW11 (BioGRID) [PMID 30031111, 33640602]; FGFR4 (BioGRID) [PMID 28205554]; FKBP1A (IntAct) [PMID 32814053]; FZR1 (BioGRID) [PMID 28205554]; GADD45B (BioGRID/HPRD) [PMID 14743220].
MAP3K5 interacts with GAPDH (BioGRID) [PMID 25391652]; GDAP1 (IntAct) [PMID 32814053]; GEMIN5 (BioGRID) [PMID 17541429]; GFAP (HPRD) [PMID 16049941]; GLIS2 (BioGRID) [PMID 28205554]; GLRX (BIND/BioGRID/HPRD) [PMID 12244106]; GNA12 (BioGRID) [PMID 17595347]; GNA13 (BioGRID) [PMID 17595347]; GRN (IntAct) [PMID 32814053]; GSTM1 (IntAct/BioGRID/HPRD) [PMID 11278289, 12077134, 28284893]; GSTP1 (IntAct) [PMID 16636664]; HSF2BP (BioGRID) [PMID 33961781]; HSP90AA1 (BioGRID/HPRD) [PMID 16049941, 22939624]; HSP90AB1 (IntAct) [PMID 22939624]; HSPA1A (BioGRID/HPRD) [PMID 12391142]; HSPA1B (BioGRID/HPRD) [PMID 12391142]; HSPA2 (IntAct) [PMID 32814053]; HSPA4 (BioGRID) [PMID 20349136]; HSPA7 (BioGRID) [PMID 12391142]; HSPA8 (HPRD) [PMID 16049941]; HSPB1 (IntAct) [PMID 32814053]; HTRA2 (IntAct) [PMID 32814053]; HTT (IntAct) [PMID 32814053]; IGF1R (HPRD) [PMID 12556535]; IL18BP (HPRD) [PMID 12912994].
MAP3K5 interacts with JAK2 (BioGRID) [PMID 19287004]; KCNN1 (IntAct) [PMID 16316999]; KIF1B (IntAct) [PMID 32814053]; KLK6 (IntAct) [PMID 32814053]; KMT2A (BioGRID) [PMID 14607843]; LATS2 (BioGRID) [PMID 28205554, 30496488]; LRP8 (IntAct) [PMID 32814053]; MAP2K3 (IntAct/DIP/BioGRID) [PMID 16709866, 19805025, 21771788, 28205554, 31980649]; MAP2K4 (BioGRID/HPRD) [PMID 11090355, 15258908, 15299005, 15310755, 16142216, 17541429]; MAP2K6 (BIND/BioGRID/HPRD) [PMID 11689443, 12820963, 15866172, 16142216, 17325029, 20213747 and 3 more]; MAP2K7 (IntAct/BioGRID/HPRD) [PMID 11959862, 17110930]; MAP3K3 (HPRD) [PMID 12912994]; MAP3K6 (IntAct/BioGRID/HPRD) [PMID 9875215, 11689443, 17210579, 25852190]; MAP3K7 (BioGRID/HPRD) [PMID 10921914, 22167179]; MAPK4 (BioGRID) [PMID 33961781]; MAPK8IP3 (BioGRID/HPRD) [PMID 12189133, 15258908]; MAPT (IntAct) [PMID 26402096]; MAX (BIND) [PMID 12808131]; MBP (BioGRID/HPRD) [PMID 16049941, 19293155]; MCRS1 (IntAct/BioGRID) [PMID 22609355]; MYC (BIND/IntAct) [PMID 12808131, 21150319]; NACC1 (IntAct/BioGRID) [PMID 25852190]; NEDD4 (BioGRID) [PMID 19953087, 34833029]; NEDD4L (BioGRID) [PMID 19953087]; NEFL (HPRD) [PMID 16049941].
MAP3K5 interacts with NF2 (BioGRID) [PMID 28205554]; NPM1 (IntAct) [PMID 14968112]; NSF (HPRD) [PMID 16049941]; OTUB1 (BioGRID) [PMID 34591986]; PARK7 (BioGRID) [PMID 19293155, 20213747]; PDCD6 (BioGRID/HPRD) [PMID 12372597]; PGAM1 (HPRD) [PMID 16049941]; PGAM5 (IntAct/DIP) [PMID 19590015]; PIK3R1 (BioGRID) [PMID 19903888]; PPIA (HPRD) [PMID 16049941]; PPP3R1 (IntAct/HPRD) [PMID 16648474]; PPP5C (BioGRID/HPRD) [PMID 11689443]; PRKAA2 (IntAct/BioGRID) [PMID 20562859]; PRKAB2 (IntAct/BioGRID) [PMID 20562859]; PRKAG1 (BioGRID) [PMID 29227477]; PRMT1 (BioGRID) [PMID 22095282]; PRPS1 (IntAct) [PMID 32814053]; PSMC1 (BioGRID) [PMID 20843792]; PSMC2 (BioGRID) [PMID 20843792]; PSMC3 (BioGRID) [PMID 20843792]; PSMC4 (BioGRID) [PMID 20843792]; PSMC5 (BioGRID) [PMID 20843792]; PTPN11 (BioGRID) [PMID 19287004]; QARS1 (BioGRID/HPRD) [PMID 11096076]; RABEP2 (BioGRID) [PMID 33961781].
MAP3K5 interacts with RAF1 (BioGRID/HPRD) [PMID 11427728, 28205554]; RB1CC1 (BioGRID) [PMID 17015619]; SFN (IntAct/HPRD) [PMID 15023544]; SIAH1 (BioGRID) [PMID 25391652]; SMN1 (IntAct/BioGRID) [PMID 21496457]; SMN2 (IntAct/BioGRID) [PMID 21496457]; SNU13 (IntAct/BioGRID) [PMID 30021884]; SOCS1 (IntAct/BioGRID) [PMID 16407264, 18776134, 29991678]; SOCS3 (BioGRID) [PMID 16407264]; SPTAN1 (HPRD) [PMID 16049941]; STK11 (BioGRID) [PMID 28205554]; STUB1 (BioGRID) [PMID 16038411, 17595347, 20349136]; STXBP1 (HPRD) [PMID 16049941]; SUMO1 (BioGRID) [PMID 16142216]; TEAD2 (BioGRID) [PMID 28205554]; TERT (BioGRID) [PMID 28205554]; TNFAIP3 (BioGRID) [PMID 20448643, 29227477]; TNFAIP8L1 (BioGRID) [PMID 33713358]; TNFSF13B (IntAct/BioGRID) [PMID 26186194, 28514442, 33961781]; TNNT2 (HPRD) [PMID 12819028]; TOLLIP (BioGRID) [PMID 31077413]; TOP3B (BioGRID) [PMID 35748872]; TPD52L1 (HPRD) [PMID 14761963]; TPD52L2 (BioGRID) [PMID 14761963]; TRAF1 (BioGRID) [PMID 9774977, 32445435].
MAP3K5 interacts with TRAF2 (IntAct/DIP/BioGRID/HPRD) [PMID 9774977, 10523862, 10688666, 15310755, 16636664, 17015619 and 7 more]; TRAF3 (BioGRID) [PMID 9774977, 32445435]; TRAF4 (BioGRID) [PMID 32445435]; TRAF5 (BioGRID/HPRD) [PMID 9774977, 10523862, 32445435]; TRAF6 (BioGRID/HPRD) [PMID 9774977, 10523862, 10921914, 17724081, 31077413, 32445435]; TRAF7 (BioGRID) [PMID 32445435]; TUBB (HPRD) [PMID 16049941]; TULP3 (IntAct/BioGRID) [PMID 23414517]; TXN (BIND/IntAct/DIP/BioGRID/HPRD) [PMID 9564042, 10843682, 11689443, 12089063, 12244106, 15696199 and 12 more]; TXN2 (BioGRID) [PMID 23291592]; UBE2I (BioGRID) [PMID 16142216]; UBXN6 (BioGRID) [PMID 33961781]; UCHL1 (HPRD) [PMID 16049941]; UNG (HPRD) [PMID 16049941]; USP9X (BioGRID) [PMID 20005844]; VIRMA (BioGRID) [PMID 29507755]; VPS29 (IntAct) [PMID 32814053]; YWHAB (IntAct/BioGRID) [PMID 15023544, 21771788, 35271311]; YWHAE (IntAct/BioGRID/HPRD) [PMID 15023544, 31980649, 35271311]; YWHAG (IntAct/BioGRID) [PMID 19935702, 24985705, 28514442, 33961781, 35271311]; YWHAH (IntAct/BioGRID/HPRD) [PMID 15023544, 17700517, 28514442, 33961781]; YWHAQ (IntAct/BioGRID/HPRD) [PMID 15023544, 17389591]; YWHAZ (IntAct/BioGRID/HPRD) [PMID 10411906, 15023544, 16049941, 16449798, 25852190, 29227477 and 1 more]; ZNF622 (IntAct) [PMID 21771788].
MAP3K5 is in a complex with ARRB2 (CORUM) [PMID 11090355]; MAP2K4 (CORUM) [PMID 11090355].